# Kidney Failure

Organism: Homo sapiens
Source: Enrichr library GeDiPNet 2023
Set type: genes associated with a disease
Resource: http://gedipnet.bicnirrh.res.in/

Genes (256):
MIRLET7I, INHBC, CD68, ACADL, A2M, DSCAM, ELOVL2, ALMS1P1, CYP2C9, SLC30A8, IDH2, ACAT1, SYNE2, PDXDC1, ALB, IFNG, FABP1, LEPR, OCLN, NFAT5, BCAS3, ACADS, NOS2, IGFBP1, NPHS1,
SOD1, CBR1, CYP2D6, SERPINE1, SLC22A24, AFM, PTPRN2, MIR23A, LINC01804, CFHR5, MIR122, BDKRB2, SERPINA1, WDR37, MME, GATM, SIRT1, LMX1B, SLC47A1, NTAN1, DNAH17, ABCA1, SLC11A1, CYP24A1, AGT,
OTOGL, AQP4-AS1, THEM4, CP, IDI2, IL6, TMEM258, MSR1, PRODH, CCR5, CCSER1, ZNF618, PPARG, INS, EPO, GPNMB, LINC00624, FASN, MIR140, PPARA, UOX, APRT, CDON, MIR146B, HSPA1A,
TGFB1, IGF2R, ATP5F1B, FSTL1, C3, CYBA, C9, TRPC6, SDCCAG8, INF2, KIRREL2, PDZRN3, HPX, HMGCR, CPS1, ABCG1, TFF3, KLK1, MYRF, ZAR1L, MIR25, GAS6, LINC01721, RPN1, CYBB,
AMN, LRP2, TTR, FADS2, EPHX2, IL20, TNF, HMOX1, NFKB1, VEGFA, SREBF2, CRP, TLR4, IL10, GTPBP4, MMP20, HAVCR1, POMC, THSD7A, CCL2, MIR10A, AVP, BAX, RAPGEF3, LUC7L3,
GSTA1, RGS14, CERS4, CYP2C19, TFDP2, MIR192, CPT1A, MIR215, SFMBT1, LCN2, EDN1, GSTP1, GSK3B, HP, PLXDC2, AOC1, SLC6A13, SLC13A3, UMOD, HOXD-AS2, SLC22A16, PTGS1, NQO1, LINC01723, SCARB1,
SPP1, NFATC1, CD44, RETN, TLL1, SLC2A9, SREBF1, APOL1, CST3, NGF, ACE, CALM2, ASPG, GSTM2, HBEGF, RREB1, LINC02284, TP53, GFER, CYP2B6, NAT8, GC, SLC22A1, PIP5K1B, ORM1,
PAX2, DLGAP2, DAB2, LINC02188, LARP4B, DACH1, MYH9, SIPA1L3, PLG, NPPA, NFIC, KNG1, AMBP, TMEM229B, SLC25A26, B2M, FADS1, LRIG1, ATXN2, MTHFR, RELA, PKD2L1, NFE2L2, TF, SLC16A9,
MIR1908, MLXIPL, UGT1A1, WDR72, ABCG2, MPO, TNFRSF12A, MIR30D, EGFR, L3MBTL3, GLA, SHROOM3, MIR99A, UBE2Q2, ADCY8, C12orf75, IGF1, RNF32-DT, GJA10, AHSG, SLC34A1, TLR2, HAMP, MIR30A, HBG2,
GUCA2B, UGT1A9, PRKAG2, MIR148A, PDILT, NOS3, GCKR, NCF1, CLU, DPEP1, MYO19, FTO, LPP, AFF3, SLC7A9, HEXB, DNAJB11, ADIPOQ, TRIM49B, PTGS2, AFG2B, IFNA2, G6PD, SLC22A12, CAT,
KCNQ1, ADIPOR1, SLC22A2, MIR143, APOE, NOX4
